Organism: Aspergillus nidulans FGSC A4
Source: Gene Ontology annotations
Aspect: molecular function
Evidence codes: IEA electronic annotation

Genes annotated directly (2):
- ANIA_10981: enables, IEA
- riboB: enables, IEA

GO term: GTP cyclohydrolase II activity
Catalysis of the reaction: GTP + 4 H2O = 2,5-diamino-6-hydroxy-4-(5-phosphoribosylamino)-pyrimidine + formate + 3 H+ + 2 phosphate.
Identifier: GO:0003935
Parent terms: is a GTP cyclohydrolase activity
